microRNA set: Psmf1
Species: Mus musculus
Database: miEAA, NPInter precursor

microRNAs (4):
- mmu-mir-132
- mmu-mir-214
- mmu-mir-223
- mmu-mir-494
